Disease: Floppy Muscles
Species: Homo sapiens
Database: DisGeNET, curated associations
UMLS: C0427201
Class: Sign or Symptom

Associated genes (6):
- ABAT (4-aminobutyrate aminotransferase): score 0.30; CTD; 1 papers
- LETM1 (leucine zipper and EF-hand containing transmembrane protein 1): score 0.30; CTD; 1 papers
- MECP2 (methyl-CpG binding protein 2): score 0.30; CTD; 1 papers
- RRM2B (ribonucleotide reductase regulatory TP53 inducible subunit M2B): score 0.30; CTD; 1 papers
- CHST14 (carbohydrate sulfotransferase 14): score 0.30; CTD; 1 papers
- KANSL1 (KAT8 regulatory NSL complex subunit 1): score 0.30; CTD; 2 papers
